Organism: Gallus gallus
Source: Gene Ontology annotations
Aspect: biological process
Evidence codes: IBA biological aspect of ancestor; IEA electronic annotation

Genes annotated directly (3):
- MACC1 (MACC1, MET transcriptional regulator): involved in, IBA; IEA
- PTPN1 (protein tyrosine phosphatase non-receptor type 1): involved in, IEA
- PTPN2 (protein tyrosine phosphatase non-receptor type 2): involved in, IEA

Further genes annotated to more specific terms (1):
ADAMTS12

GO term: regulation of hepatocyte growth factor receptor signaling pathway
Any process that modulates the frequency, rate or extent of hepatocyte growth factor receptor signaling pathway.
Identifier: GO:1902202
Synonyms: regulation of HGF receptor signaling pathway; regulation of HGF receptor signalling pathway
Parent terms: is a regulation of signal transduction
Regulates: regulates hepatocyte growth factor receptor signaling pathway
Child terms with annotated genes: negative regulation of hepatocyte growth factor receptor signaling pathway (1)
